D3 dopamine receptor binding
Mus musculus, Gene Ontology annotations

Binding to a D3 dopamine receptor.

Identifier: GO:0031750
Parent terms: is a dopamine receptor binding
Aspect: molecular function
Evidence codes: IBA biological aspect of ancestor; IPI physical interaction; ISO sequence orthology

Genes annotated directly (4):
- Palm (paralemmin): enables, IPI with Drd3 (has input Drd3) PMID:16386234
- Clic6 (chloride intracellular channel 6): enables, IBA; ISO
- Drd1 (dopamine receptor D1): enables, ISO
- Ppp1r1b (protein phosphatase 1, regulatory inhibitor subunit 1B): enables, ISO
